Gene set: Oncogenic osteomalacia
Species: Homo sapiens
Database: Enrichr library Rare Diseases GeneRIF ARCHS4 Predictions
Set type: genes associated with a disease
Resource: https://www.ncbi.nlm.nih.gov/gene/about-generif

Genes (200):
PGM2L1, CPT1C, ZNF462, JPH4, MEPE, CSRNP3, OMD, NOVA1, SCUBE1, RP3-403A15.5, CTIF, CELF3, ISM1, XKR4, NPM1P40, F2RL2, CTNND2, MAP1B, CTSK, SLC16A7, PTPRD, CNNM2, SV2A, B3GAT1, TTLL7,
NMNAT2, PHF21B, IRF2BPL, SSBP3, NLGN2, NEDD4L, NRXN2, KIF5C, CACNA1A, GAP43, CCKAR, COL8A1, MXRA7, ELAVL3, HTRA1, MAGI2, ZFTA, EPB41L1, RP11-382A20.3, SRGAP3, AGAP1, APLP1, BMERB1, ITSN1, CRMP1,
KIF1A, VANGL2, INA, CDON, ARNT2, PAK3, ELAVL2, MEX3A, SRRM4, HOXB1, TMTC1, RGMA, MAP6, SHOX, SLC9B2, SEPTIN3, MMP16, AJAP1, MEIS3, INPP5F, CELF4, ZNF532, CELF5, CACNG7, RUFY3,
SYT11, GPC2, DMP1, ABI3BP, ABI2, ZNF445, GPM6A, DPYSL4, C14orf132, ANK3, CLDN5, NAV1, SEZ6L2, KCNJ3, EBF3, TENM4, SDC3, ANGPTL7, COL10A1, ELAVL4, SLC22A17, MAPT, AKAP6, ITGBL1, ATCAY,
SHC4, FRRS1L, SOST, DRAXIN, NEUROD2, AUTS2, GNAO1, CADPS, SLITRK5, GABRB3, DCLK1, MAP2, GTF2IP1, IBSP, RBFOX2, PRELP, ANKH, MEGF10, SFRP4, SRCIN1, BRSK2, KIF1B, STMN2, ANGPTL2, NSG2,
SULF1, FZD3, RPS6KA6, SCN3B, SP7, CCN2, KIF3A, DISP2, PLA2R1, FAM131B, DCHS1, SASH1, SBK1, MAPK10, LTBP1, ARHGAP21, RND2, BMPR2, HOOK3, RANBP3L, MAGED4B, KCNQ2, APBA1, ARHGEF9, SCD5,
PNMA8A, ZBTB20, RTN4, NKAIN1, TAGLN3, RAB3C, ATAD3C, TAFA5, ZNF423, DCLK2, DKK3, LSAMP, PRRT2, KIAA1549, COMP, NACAD, CDKL5, OGN, PTGIS, ANTXR1, MAP1A, SCN3A, PBX1, GMFB, DPP6,
DDR2, DPYSL5, ZNF302, CXCL14, HNRNPA1P54, MSANTD3-TMEFF1, RASAL2, KCNJ2, ADGRL1, BASP1, ANK2, KIF3C, MYT1L, PTPRS, ARL10, CLIP3, PHEX, CHAD, SLC4A8, SINHCAFP3, SLIT1, DPYSL3, NFASC, LVRN, STOX2
